# 12041670-Table2

Organism: Homo sapiens
Source: Harmonizome dataset GeneSigDB Published Gene Signatures
Set type: PubMedID
Association: gene-PubMedID associations by PubMedID of publication reporting gene signature
Measurement: association by data aggregation

Genes (12):
- ITGB1 (integrin subunit beta 1)
- FOS (Fos proto-oncogene, AP-1 transcription factor subunit)
- FAU (FAU ubiquitin like and ribosomal protein S30 fusion)
- NR2F1 (nuclear receptor subfamily 2 group F member 1)
- SNN (stannin)
- KLF9 (KLF transcription factor 9)
- RELA (RELA proto-oncogene, NF-kB subunit)
- GPX1 (glutathione peroxidase 1)
- HADHA (hydroxyacyl-CoA dehydrogenase trifunctional multienzyme complex subunit alpha)
- EIF3I (eukaryotic translation initiation factor 3 subunit I)
- ECHS1 (enoyl-CoA hydratase, short chain 1)
- CD14 (CD14 molecule)

Study: PMID:12041670
Link: http://genesigdb.org/genesigdb/signaturedetail.jsp?signatureId=12041670-Table2
